Organism: Homo sapiens
Source: ENCORI (starBase), predicted sites supported by Argonaute CLIP-seq

Targets (1022):
AAK1, ABCG2, ABHD17C, ABHD2, ABI2, ABL1, ABRACL, ABT1, ABTB2, AC073508.2, AC104472.3, ACADSB, ACTL6A, ACTN1, ACTN4, ADAMTS5, ADAR, ADCY7, ADGRG6, ADIPOR1, ADNP2, AFDN, AFTPH, AGAP3, AGPAT3,
AGRN, AHR, AJUBA, AKAP12, AKIRIN1, AKT3, ALDH1A1, ALDH1A3, ALDH1B1, ALG10, AMD1, AMIGO2, AMMECR1L, AMOTL1, AMPD3, ANKFY1, ANKRD27, ANKRD46, ANKRD50, ANP32E, ANTXR1, ANXA2, ANXA4, ANXA5, AP1AR,
AP2B1, AP3D1, APAF1, APLP2, APP, APPBP2, APPL1, ARCN1, ARF4, ARFGEF3, ARHGAP18, ARHGAP20, ARHGAP29, ARHGAP32, ARHGEF9, ARID1A, ARID2, ARID4B, ARIH1, ARK2N, ARL1, ARMCX5-GPRASP2, ARNT, ARPP19, ARRDC4,
ASAP2, ASCC3, ASF1A, ASPH, ASTN1, ATF3, ATG13, ATL3, ATP11B, ATP11C, ATP13A3, ATP1B1, ATP2B2, ATP6AP2, ATP6V1E1, ATP6V1G1, ATP8B1, ATP9A, ATRNL1, ATXN3, AZIN1, B4GALT1, B4GALT5, BACH1, BAG4,
BAG5, BAZ1B, BAZ2A, BAZ2B, BBX, BET1, BICD2, BLOC1S5-TXNDC5, BLOC1S6, BLTP1, BMAL2, BMI1, BMPR1A, BMPR2, BNIP3L, BOD1L1, BRCC3, BRD3, BRMS1L, BRWD1, BTG2, C18orf32, C1D, C1GALT1C1, C1orf115,
C1S, C2CD5, C5orf15, C5orf22, C5orf24, CAAP1, CADM2, CALB2, CALU, CAMSAP1, CAMSAP2, CAPN2, CAPN7, CAPZA1, CARD11, CARNMT1, CASP3, CAV1, CBFB, CBX5, CCDC85A, CCDC88A, CCDC93, CCND1, CCND2,
CCNL2, CCNT2, CCP110, CCPG1, CD109, CD164, CD200R1, CD46, CD47, CD59, CD93, CDC42BPB, CDCA7L, CDK19, CDK2, CDK6, CDKN1A, CELF1, CEMIP2, CENPC, CENPK, CENPQ, CEP170B, CEP350, CEP72,
CEP78, CEP97, CEPT1, CERK, CGGBP1, CHAMP1, CHCHD2, CHCHD3, CHCHD7, CHD9, CHERP, CHKA, CHML, CHMP2B, CHORDC1, CHP1, CLASP2, CLCN3, CLCN6, CLDN11, CLDN12, CLDND1, CLOCK, CNOT6, CNOT6L,
CNOT7, CNTNAP4, COL4A5, COMMD10, CPD, CPE, CPEB4, CPNE3, CPOX, CPSF2, CPSF6, CREBRF, CREBZF, CRIM1, CRKL, CSDE1, CSNK1A1, CSRNP3, CTDSPL2, CTSA, CTTN, CXCL1, CXCL12, CYBRD1, CYLD,
CYP51A1, DAG1, DAPK1, DCBLD2, DCP1A, DCP2, DCTN4, DCUN1D1, DCUN1D4, DDAH1, DDI2, DDIAS, DDX10, DDX17, DEGS1, DEK, DELE1, DENND11, DENND1B, DEPDC1, DESI2, DHTKD1, DHX33, DICER1, DIXDC1,
DLD, DNAJA1, DNAJC10, DNAJC19, DNAJC6, DNASE2, DNER, DNMT3A, DOCK1, DOCK4, DST, DUSP10, DUT, DYRK1A, DYRK2, E2F3, EBAG9, EDEM3, EEA1, EFCAB14, EFNA4, EFNB2, EIF1AX, EIF2AK1, EIF2S1,
EIF2S3, EIF4ENIF1, EIF4G2, ELAPOR2, ELK4, ELOVL5, EMC4, EMCN, EML1, EMP1, ENC1, ENPP4, ENTPD7, ENY2, EPB41L2, EPC2, EPHA3, EPRS1, ERGIC1, ESRRG, ETF1, ETNK1, ETNPPL, EVI5, EWSR1,
EXOC5, EXOC8, F3, FAABTP, FAIM, FAM13A, FAM91A1, FAR1, FBXO11, FCGR2B, FCHO2, FDFT1, FEM1C, FERMT2, FGF1, FGF13, FGF2, FHIP2A, FMOD, FMR1, FNBP1L, FNDC3A, FNIP1, FOSL2, FOXJ3,
FOXK1, FOXK2, FOXO3, FRS2, FRYL, FSTL1, FUBP3, FYRD1, GABRA4, GALNT3, GAS1, GATAD2B, GCA, GDA, GDAP1, GFPT1, GINS1, GLO1, GLRX5, GLUD1, GMFB, GNAQ, GNG12, GNG5, GNL3L,
GNS, GOLGA7, GOLGA8B, GOPC, GPM6A, GPR176, GPR180, GPRASP3, GZF1, HAND1, HARS2, HAUS6, HCN1, HDGF, HECTD1, HECW2, HELZ, HIF1A, HIPK1, HMGA2, HNRNPA2B1, HNRNPH2, HNRNPR, HOXD1, HSD17B12,
HSPA13, HYCC1, HYCC2, ICE1, IDI1, IFIT5, IGDCC4, IMPA1, IPO8, IREB2, IRS2, IRS4, ITGA2, ITGAV, ITGB8, ITPR1, ITPRIPL2, IVNS1ABP, JAG1, JARID2, JCAD, JMJD1C, KBTBD6, KCNMA1, KCTD12,
KCTD7, KDM1B, KDM6B, KIAA1191, KIF14, KIF20A, KIF21A, KITLG, KLF12, KLF5, KLF6, KLF9, KLHDC2, KLHL31, KLHL5, KPNA3, KPNA6, KRT222, LACTB2, LAD1, LASP1, LATS2, LCLAT1, LCOR, LDB2,
LDLR, LEMD3, LEPR, LGR4, LHFPL6, LIFR, LIMA1, LIMCH1, LIN28B, LIN7C, LMAN1, LMO3, LNPEP, LNX2, LONRF2, LOX, LPCAT3, LPL, LPP, LRATD2, LRCH2, LRIG2, LRRC3, LRRC58, LRRC7,
MACIR, MAFG, MAGEF1, MAL2, MAML1, MAN2A1, MAP1B, MAP2, MAP3K1, MAP3K20, MAP3K21, MAP4K3, MAP4K5, MAPK1, MAPRE1, MARS2, MBNL2, MBNL3, MCFD2, MCMBP, MCPH1, MDM4, MED10, MED28, MEGF10,
MEGF9, MEST, MEX3B, MEX3C, MFAP3, MFSD1, MGST1, MIB1, MIER3, MIGA1, MINDY2, MISO1, MKLN1, MKNK2, MLLT11, MLX, MMADHC, MMGT1, MMP16, MMRN2, MOB1B, MOB3B, MORC3, MOSMO, MPZL1,
MPZL2, MRGBP, MRPL19, MRPL42, MRPS18C, MSH6, MTDH, MTMR10, MTMR12, MTMR3, MTMR6, MTR, MTRR, MTUS1, MYEF2, MYLIP, MYO1B, MYO5A, N4BP2, NAA15, NALCN, NAMPT, NAPEPLD, NAV1, NCAPD3,
NCOA3, NDST1, NECAP1, NEK7, NEMF, NETO2, NF1, NFAT5, NFATC3, NFIB, NFKBIA, NFYB, NHLRC2, NID1, NKX3-1, NLK, NLRX1, NME5, NOTCH2, NPEPPS, NPM1, NPNT, NQO1, NR1D2, NR2F2,
NR5A2, NRP1, NRP2, NSD3, NSUN3, NUDT11, NUFIP2, NUP155, NUP160, OAS3, ODF2L, OGT, ONECUT2, OSBP, OSBPL10, OSBPL8, OTUD4, OTULIN, OXR1, OXSR1, OXTR, PAFAH1B1, PAH, PAK2, PALM2AKAP2,
PANK3, PAPSS1, PAQR3, PARD6B, PBXIP1, PCMTD2, PCNX1, PDCD6IP, PDE1C, PDE4D, PDHX, PDIK1L, PDXK, PEAK1, PEG10, PEG3, PELI2, PER2, PERP, PGK1, PGM2, PGRMC1, PHACTR2, PHACTR4, PHC3,
PHIP, PHLDA1, PHLPP1, PICALM, PIGO, PIK3R1, PIKFYVE, PLCXD3, PLEKHA5, PLEKHB2, PLEKHH1, PLEKHO2, PLPP3, PLS3, PLSCR1, PM20D2, PMAIP1, PMEPA1, PMP2, PNN, PNPLA7, PNPO, POFUT3, POGK, POLD3,
POLR1B, POLR1E, POLR2H, POLR2K, PPIA, PPIC, PPIL3, PPIP5K2, PPM1A, PPP1CB, PPP1CC, PPP1R2, PPP2CA, PPP2R5A, PPP3CB, PPP4R3B, PPP4R4, PPTC7, PPWD1, PRDX1, PREPL, PREX2, PRKAA1, PRKAA2, PRKAB2,
PRKAR2B, PRKD3, PRKDC, PRLR, PRMT6, PRPF40A, PRPSAP2, PRRC2C, PRTG, PRXL2A, PSD3, PSEN1, PSIP1, PSME4, PTAR1, PTBP3, PTCH1, PTEN, PTGFRN, PTPN12, PTPN3, PTPRD, PTPRG, PTPRK, PUM2,
PURB, QKI, RAB11FIP1, RAB11FIP2, RAB14, RAB18, RAB22A, RAB31, RAB4A, RAB5A, RAB5B, RAB5C, RAD21, RALGPS2, RAP1GDS1, RAPGEF5, RAPH1, RARS1, RB1CC1, RBBP6, RBM12B, RBMS1, RDX, REPS2, RETREG3,
RFX3, RFX5, RGS4, RGS5, RHOA, RHOB, RHOU, RIN2, RINT1, RIT1, RMDN3, RND3, RNF125, RNF128, RNF145, RNF152, RNF182, RNF19A, RNF217, RNF220, RNF38, RNF44, RNMT, ROCK2, RORA,
RP2, RPL17-C18orf32, RPS6KA2, RPS6KA3, RPS6KB1, RRAGA, RREB1, RRP15, RRP1B, RTF1, RTL6, RTN3, RUNX1T1, RYBP, SAMD4A, SAMD9L, SAP18, SAR1A, SASH1, SATB1, SAV1, SC5D, SCAMP1, SCARB2, SCD,
SCN2A, SDE2, SEC23A, SEC24A, SEC24C, SECISBP2L, SELENOI, SEMA3C, SEPTIN10, SEPTIN7, SEPTIN9, SERBP1, SERPINB9, SERTAD2, SETD2, SETD7, SF3A1, SFMBT1, SFPQ, SFRP1, SFXN1, SGCB, SGK3, SGMS1, SGMS2,
SH3KBP1, SHCBP1, SHPRH, SINHCAF, SIRT1, SKP1, SLC10A7, SLC1A2, SLC25A13, SLC25A16, SLC25A24, SLC25A4, SLC30A7, SLC35G1, SLC38A1, SLC38A2, SLC39A9, SLC41A3, SLC46A3, SLC4A1AP, SLC4A7, SLC5A3, SLC6A15, SLC6A6, SLC71A2,
SLC7A11, SLC7A2, SLITRK4, SLMAP, SLX4, SMAD7, SMARCA2, SMARCE1, SMC1A, SMC3, SMC4, SMCHD1, SMIM13, SNAI2, SNX16, SNX24, SNX27, SNX6, SOAT1, SOCS4, SOD1, SON, SORBS1, SORBS2, SOWAHC,
SOX7, SP1, SP3, SPCS3, SPIN1, SPIN4, SPOCK3, SPRY4, SPTBN1, SPTSSA, SREK1, SREK1IP1, SRGN, SRPRA, SRSF1, SRSF11, SRSF7, SSH1, ST6GAL1, ST7, STAG1, STAG2, STARD13, STAT5A, STAU1,
STIM2, STK17B, STK24, STK35, STRAP, STX3, STXBP3, STYX, SUCO, SUDS3, SUMF1, SURF4, SWAP70, SYNGR2, SYNJ1, SYPL1, SYT4, TAC1, TAF1, TBC1D9, TBL1XR1, TCERG1, TCF4, TENT2, TENT4A,
TENT5A, TES, TET1, TET3, TFAM, TFPI, TGFBR2, TGFBR3, THOC7, TIMP2, TM4SF1, TM9SF3, TMA16, TMED10, TMED5, TMEM106B, TMEM123, TMEM178B, TMEM184B, TMEM245, TMEM248, TMEM263, TMEM68, TMEM87A, TMEM87B,
TMF1, TMOD2, TMX1, TMX3, TNFRSF10B, TNKS2, TNPO1, TNRC6B, TNS3, TOMM7, TOMM70, TOPORS, TOR1AIP2, TP53, TP53INP1, TPD52, TPP2, TRAM2, TRIM33, TRIM36, TRMT9B, TRNT1, TSPAN13, TSPAN9, TSPYL4,
TTC1, TTC33, TTC9, TTL, TWSG1, TXLNG, TXNDC5, TXNRD1, U2SURP, UBA6, UBE2E1, UBE2Q1, UBE4A, UBN1, UBN2, UBP1, UBQLN2, UBXN4, UHRF2, USO1, USP14, USP25, USP34, USP38, USP42,
USP7, VAPA, VEZF1, VMA21, VMP1, VPS13A, VPS26A, VPS35, VPS36, VSTM2A, VTI1B, WASHC4, WDR26, WDR36, WDR43, WDR7, WNK1, WWP1, XIAP, XPO1, XPR1, YOD1, YPEL5, YTHDC1, YTHDC2,
YWHAG, ZBED4, ZBED6, ZBTB10, ZBTB38, ZBTB41, ZBTB44, ZC3H11A, ZC3H12C, ZCCHC2, ZDBF2, ZDHHC2, ZDHHC21, ZFHX3, ZFHX4, ZFP36, ZFP36L1, ZFP36L2, ZFYVE21, ZKSCAN8, ZMAT3, ZMPSTE24, ZMYND11, ZNF148, ZNF200,
ZNF217, ZNF260, ZNF264, ZNF275, ZNF28, ZNF281, ZNF365, ZNF468, ZNF503, ZNF507, ZNF518A, ZNF567, ZNF618, ZNF624, ZNF708, ZNF711, ZNF766, ZNF770, ZNF780A, ZNF92, ZRANB2, ZWINT

microRNA: hsa-miR-487a-3p
